Set: PFC microglial DE between control and chronic ethanol consumption
Species: Homo sapiens
Database: Enrichr library Enrichr Users Contributed Lists 2020
Set type: gene lists contributed by users
Resource: https://maayanlab.cloud/Enrichr

Genes (699):
ABCB4, ABCB9, ABCC5, ABCD3, ADAM8, ADAMTS16, ADCY8, ADD3, ADGRA3, ADGRB1, ADGRE2, ADGRE5, ADGRG1, ADIPOR1, ADO, ADRB1, ADSL, AGBL3, AGMO, AGO4, AK1, AKAP1, AKAP9, ALDH18A1, ANGEL1,
ANGPTL7, ANK3, ANKS6, ANKZF1, ANTXR2, AOAH, AP4M1, AP4S1, APAF1, APLP1, APOBR, ARAP2, ARHGAP19, ARHGAP21, ARHGAP31, ARHGEF6, ARID3A, ARL4D, ARL6IP6, ARNT2, ARRB2, ASAH2, ASB10, ASB6, ASPA,
ATAD2, ATP2C1, ATP6V1A, ATP6V1G1, ATP8B4, ATPAF2, ATRX, ATXN7L2, BACH1, BAZ1B, BBS2, BCAS2, BCL2, BCR, BICD2, BRD2, BRD8, BRF2, BRIX1, BRWD3, BTBD6, BTF3L4, BTG2, BTG3, BYSL,
C3, C8orf44-SGK3, CAMKK1, CAMSAP1, CAMTA2, CAST, CBARP, CBX5, CCDC6, CCDC85C, CCDC86, CCL18, CCL3, CCL3L1, CCL3L3, CCM2, CCNL1, CCR2, CCRL2, CCT7, CD177, CD180, CD276, CD2AP, CD300LF,
CD47, CDC5L, CDK5RAP2, CEBPA, CEP192, CEP350, CEP63, CHEK2, CHERP, CHFR, CHMP2A, CHMP6, CHST1, CHST8, CHSY1, CIART, CKLF, CLEC4D, CLEC4E, CLEC7A, CLK1, CLN3, CLP1, CNKSR3, CNST,
COL14A1, COL15A1, COX5B, CPT2, CRADD, CREBL2, CROT, CRYBA4, CRYBG3, CSGALNACT2, CSK, CSNK2A2, CSTB, CTSF, CUX2, CWC22, CXCR2, CXCR4, CYSLTR1, CYTIP, DCAF12, DCTN3, DDR1, DDX17, DDX46,
DDX49, DDX5, DECR2, DET1, DGAT1, DGCR8, DGKQ, DHPS, DHX16, DHX34, DIABLO, DIP2A, DLD, DLG3, DNAJA1, DNAJB1, DNAJB11, DNAJB4, DNAJC3, DNM3, DOCK5, DPCD, DSE, DTD2, DTX3,
DUS2, DUSP1, DUSP16, DUSP18, DYNLRB1, EFNB3, EGR1, EHBP1L1, EIF3G, EIF5, EMB, EMD, EML3, ENGASE, ENOX2, ERF, ESF1, ETV5, EXT2, EZH1, EZH2, F13A1, FAM135A, FAM162A, FAM220A,
FAM220BP, FAM222A, FANCE, FANCG, FAR1, FASTKD4, FBLIM1, FBXO21, FBXO22, FBXO31, FBXW10, FBXW10B, FEM1C, FGR, FHAD1, FKBP2, FKBP4, FLNB, FOS, FOSB, FOSL1, FRG1, FUBP3, FUS, FXYD5,
FZD7, G0S2, GADD45G, GAPDH, GARNL3, GAS5, GBP1, GBP2, GBP3, GCC2, GDA, GDF15, GDPD5, GGA3, GLIPR2, GNPTAB, GOLGB1, GOLIM4, GPD2, GPR107, GPR37, GRM3, GSN, GSR, GTF2E1,
GTF2IRD1, GTF3C1, GTF3C4, GTPBP2, GTPBP6, HABP4, HAUS6, HDC, HEXIM1, HGS, HIGD1A, HIP1, HIPK1, HIRIP3, HIVEP3, HLX, HNRNPA3, HNRNPDL, HNRNPH1, HP, HPR, HS6ST1, HSD17B11, HSPA2, HSPA4L,
ICAM1, ID2, IDH1, IDUA, IER2, IER5, IFFO1, IFI30, IGF2BP2, IGHMBP2, IGSF6, IL10RA, IL16, IL17RA, IL18RAP, IL1R2, IL36R, ING3, INPP4A, INTS7, INTU, IPO8, IRAK4, IRF1, IRF2BP2,
IST1, ITGA1, ITGAL, ITPR3, ITSN2, JMJD6, JUN, JUNB, JUND, KAT2B, KCND1, KCNJ2, KDM2B, KHK, KIF20B, KIF21A, KLC2, KLF10, KLF2, KLF4, KLF6, KLHL15, KPTN, L1CAM, L3MBTL3,
LAPTM4B, LFNG, LHFPL2, LIG1, LMAN2L, LMBR1, LMNB1, LMTK1, LPCAT3, LPXN, LRFN1, LRGUK, LRIG3, LRRC20, LRRC3, LRRC49, LRRC56, LRRCC1, LRWD1, LSM3, LTF, LY96, M6PR, MADD, MAL,
MAML2, MAN2A1, MAP1B, MAP3K4, MARCKSL1, MAT2A, MDM4, MED16, MED22, MED26, MED31, MED9, MEIS2, MEPCE, METTL21A, METTL22, METTL25, MFF, MGAT4A, MICAL3, MICU3, MID1, MIEF1, MINK1, MKI67,
MLLT11, MMP2, MMP9, MMS19, MOG, MRC1, MRGPRE, MRM1, MRPL22, MRPS10, MRPS15, MS4A4A, MS4A4E, MTHFD2, MVD, MXD1, MYL12A, MYL12B, MYO1G, MYSM1, N4BP2L1, NAA25, NAGLU, NAGPA, NANOS1,
NAPRT, NBEAL1, NBN, NCAPG2, NCKAP5L, NCOR1, NDUFAB1, NDUFB3, NDUFB5, NDUFC2, NDUFC2-KCTD14, NDUFS7, NEK6, NEU1, NFAM1, NFE2L2, NFKBIZ, NIFK, NOB1, NOL10, NOP2, NOP58, NOTCH2, NPRL3, NR1D1,
NRROS, NRXN3, NT5DC3, NUDT16, NUDT5, NUP85, NUP88, ODC1, OLIG1, OSM, OST4, P2RY6, P4HA1, PACRGL, PARG, PCDH9, PCF11, PDIA6, PDS5A, PDS5B, PFN1, PFN2, PGM2, PGM2L1, PGM3,
PHAX, PHF7, PHKA2, PHLDB1, PIAS2, PIAS4, PIKFYVE, PILRB, PIP5K1C, PJA1, PLA2G12A, PLAU, PLBD1, PLEC, PLEKHB1, PLEKHB2, PLIN2, PLXNA1, PNISR, PNRC1, POLA2, POLG, POU6F1, PPM1F, PPP1R15A,
PPP1R16B, PPP3CC, PPRC1, PRDM2, PRDX1, PRKACB, PRKCH, PRMT7, PROX2, PRUNE2, PSENEN, PSIP1, PSMA1, PSMA6, PTBP1, PTGER3, PTGER4, PTOV1, PTP4A3, PTPRD, PUS10, PUSL1, PYGL, QPRT, RAB11FIP1,
RAB18, RAB2B, RAB33B, RAB3A, RAB3IP, RAC2, RAD21, RALBP1, RALGAPB, RALGPS2, RAPGEF1, RASSF4, RBL1, RBMX, RC3H2, RCBTB1, RCBTB2, RDH5, RGS3, RHOB, RIN2, RIOK3, RIT1, RMND5A, RNASEH2C,
RNF135, RNF181, RNF19B, RNF220, RPAP1, RPAP3, RPGRIP1L, RPL22L1, RPS27L, RSAD1, RTN1, RTN4RL1, S100A8, S100A9, SALL3, SAMHD1, SCARF2, SEC22C, SELL, SERBP1, SERPINE1, SERTAD2, SESN2, SGK3, SGMS2,
SGSH, SH3PXD2B, SHB, SHMT2, SKI, SLAIN1, SLAMF9, SLC15A2, SLC16A3, SLC22A17, SLC24A2, SLC25A10, SLC25A51, SLC25A52, SLC26A11, SLC27A4, SLC2A14, SLC2A3, SLC2A6, SLC33A2, SLC39A10, SLC39A8, SLC44A1, SLC46A1, SLC7A1,
SLC7A5, SLC9A8, SLK, SMARCC1, SMIM10, SMIM10L2A, SMIM10L2B, SMPD5, SMURF1, SNAP29, SNCAIP, SNIP1, SNX20, SNX6, SOAT2, SOX11, SP110, SPG21, SPRED3, SRRT, SRSF1, SRSF3, SRSF5, SRSF7, SSH1,
SSR3, ST8SIA4, STAG2, STK11, STX12, STX3, SUGT1, SYK, SYT11, TACC3, TAF1C, TAF4B, TAOK3, TARDBP, TBCK, TBPL1, TCP11L2, TEX30, TFDP2, TGIF2, THBS1, TIAL1, TLN2, TLR4, TMEM100,
TMEM132A, TMEM14B, TMEM14C, TMEM14DP, TMEM14EP, TMEM154, TMEM160, TMEM161A, TMEM170B, TMEM175, TMEM184B, TMEM41B, TMEM8B, TMPO, TNFRSF13B, TNFSF9, TOB2, TOMM40L, TOP2B, TOX2, TRABD, TRAF5, TREM1, TRIAP1, TRIM24,
TRIM47, TRIP10, TRMT13, TRMU, TSC22D3, TSEN34, TSPAN18, TSPAN9, TSPO, TSR1, TSSC4, TUBA1A, TUBB2B, TUBGCP2, TYK2, UBAC2, UBASH3B, UFSP1, ULBP1, ULBP2, ULBP3, USF2, USO1, USP2, USP24,
USP31, USP36, USP39, USP45, VANGL2, VGLL4, WBP1, WDR4, WDR6, WDR76, WIZ, WSCD1, XPO1, YBX3, YME1L1, YWHAB, YWHAZ, ZBED5, ZBTB6, ZC3H12B, ZEB1, ZFP36L1, ZFP36L2, ZKSCAN5
